# nucleoside phosphate metabolic process

Organism: Arabidopsis thaliana
Source: Gene Ontology annotations
Aspect: biological process
Further genes annotated only to more specific terms: 378
Evidence codes: IBA biological aspect of ancestor; IDA direct assay

The chemical reactions and pathways involving any phosphorylated nucleoside.

Genes annotated directly (6):
- NUDT11 (nudix hydrolase homolog 11): acts upstream of or within, IDA PMID:23221701
- NUDX14 (nudix hydrolase homolog 14): involved in, IBA
- NUDX15 (nudix hydrolase homolog 15): acts upstream of or within, IDA PMID:23221701
- NUDX25 (nudix hydrolase homolog 25): acts upstream of or within, IDA PMID:23221701 | involved in, IBA
- NUDX26 (nudix hydrolase homolog 26): acts upstream of or within, IDA PMID:23221701 | involved in, IBA
- NUDX27 (nudix hydrolase homolog 27): involved in, IBA

Identifier: GO:0006753
Synonyms: nucleoside phosphate metabolism
Parent terms: is a organophosphate metabolic process; is a nucleobase-containing small molecule metabolic process
Child terms with annotated genes: acyl-CoA metabolic process (46); nucleotide metabolic process (264); nucleoside monophosphate metabolic process (54); nucleoside diphosphate metabolic process (74); purine nucleoside triphosphate metabolic process (109); pyrimidine nucleoside triphosphate metabolic process (20); nucleotide-sugar metabolic process (53); coenzyme A metabolic process (16); nucleoside bisphosphate metabolic process (4); nucleoside phosphate catabolic process (85); nucleoside phosphate biosynthetic process (214)
